positive regulation of MAPK cascade (GO:0043410)
Caenorhabditis elegans, WormEnrichr library GO Biological Process 2018

Set type: genes annotated to a Gene Ontology biological process

Genes (38):
B0252.1, cam-1, daf-2, egl-15, F09A5.2, F09G2.1, F11E6.8, F59F5.3, fem-3, flor-1, hen-1, kin-15, kin-16, kin-23, kin-30, kin-36, kin-9, let-23, lin-18, msp-77, ndk-1, old-1, old-2, oma-1, oma-2,
R09D1.12, R09D1.13, scd-2, svh-1, svh-2, tpa-1, vab-1, ver-1, ver-3, ver-4, W03A5.1, W04G5.10, Y50D4B.6
